Compound: PD228358
Species: Homo sapiens
Database: Probes & Drugs

Targets (8):
- ALDH1A1 (aldehyde dehydrogenase 1 family member A1): biochemical pActivity 4.55
- PKM (pyruvate kinase M1/2): biochemical pActivity 5.1
- HPGD (15-hydroxyprostaglandin dehydrogenase): biochemical pActivity 4.55
- TGR: biochemical pActivity 4.75
- LMNA (lamin A/C): biochemical pActivity 5.0
- KDM4E (lysine demethylase 4E): biochemical pActivity 5.4
- NPSR1 (neuropeptide S receptor 1): biochemical pActivity 5.2
- FFP: biochemical pActivity 4.85
